Organism: Homo sapiens
Source: Enrichr library Elsevier Pathway Collection
Set type: genes taking part in a curated pathway
Resource: http://www.transgene.ru/disease-pathways/

Genes (10):
GRM5, ABAT, FMR1, AGO2, SLC6A1, PRKRA, DICER1, SLC6A11, TARBP2, ALDH5A1

Gene list: Fragile X Syndrome
